Organism: Homo sapiens
Source: Harmonizome dataset DisGeNET Gene-Disease Associations
Set type: disease
Association: gene-disease associations curated from genetic association studies
Measurement: genetic association by data aggregation from genome-wide association and other genetic association studies

Genes (38):
SLC22A3, TP53, KIT, GADD45B, IDH1, KITLG, FGF4, CRIPTO3, CD9, DMRT1, CRIPTO, DNMT1, SOX2, TDG, PDCD1, SCNN1A, KRAS, ESR1, ERCC1, DUSP1, IDH2, PHC1, EGFR, DPPA3, GDF3,
PRAME, BUB1B, SLC2A3, POU5F1, BLMH, TET1, ERCC4, XPA, TRIP13, ATF7IP, NANOG, KDR, CD274

Gene list: Germ Cell Cancer
A cell type cancer that has_material_basis_in abnormally proliferating cells derived_from germ cells. (Human Disease Ontology, DOID_2994)
Link: https://www.disgenet.org/browser/0/1/0/C0740345
